Organism: Rattus norvegicus
Source: Alliance of Genome Resources disease annotations
Evidence codes: IEA electronic annotation

Associated genes (1):
- Cant1 (calcium activated nucleotidase 1): implicated via orthology, IEA based on CANT1 (Hsa)

Disease: multiple epiphyseal dysplasia 7
A multiple epiphyseal dysplasia that has material basis in homozygous mutation in the CANT1 gene on chromosome 17q25.
Identifier: DOID:0070302
Synonyms: EDM7
Parent terms: is a autosomal recessive disease; is a multiple epiphyseal dysplasia
